CHEMBL257234
Homo sapiens, DSigDB

Evidence: PubChem bioassay activity

Targets (2):
- NFE2L2 (NFE2 like bZIP transcription factor 2): Potency 18.3564 uM
- SMAD3 (SMAD family member 3): Potency 2.2387 uM
